Disease: eczema herpeticum
Species: Xenopus laevis
Database: Alliance of Genome Resources disease annotations
Description: A herpes simplex that results in infection located in skin, effected by preexisting dermatosis, has material basis in Human herpesvirus 1 (Simplexvirus humanalpha1) or 2 (Simplexvirus humanalpha2). The infection has symptom watery blisters, has symptom fever, and has symptom swelling of the lymph nodes.
Identifier: DOID:9123
Synonyms: eczema vaccinatum; herpes simplex dermatitis; herpes simplex dermatitis of eyelid; herpes simplex eyelid dermatitis; herpes simplex virus dermatitis; herpes simplex virus eyelid dermatitis
Parent terms: is a herpes simplex; is a Eczematous Skin Diseases
Evidence codes: IEA electronic annotation

Associated genes (3):
- ido2.L (indoleamine 2,3-dioxygenase 2 L homeolog): marker via orthology, IEA based on IDO1 (Hsa)
- ifng.S (interferon gamma S homeolog): marker via orthology, IEA based on IFNG (Hsa) | implicated via orthology, IEA based on IFNG (Hsa)
- ifng.L (interferon gamma L homeolog): implicated via orthology, IEA based on IFNG (Hsa) | marker via orthology, IEA based on IFNG (Hsa)
